Organism: Homo sapiens
Source: Enrichr library Jensen COMPARTMENTS
Set type: proteins located in a subcellular compartment
Resource: http://compartments.jensenlab.org/

Genes (14):
- APOB (apolipoprotein B)
- DAD1 (defender against cell death 1)
- DDOST (dolichyl-diphosphooligosaccharide--protein glycosyltransferase non-catalytic subunit)
- EEF1A2 (eukaryotic translation elongation factor 1 alpha 2)
- HSPA4 (heat shock protein family A (Hsp70) member 4)
- HSPA5 (heat shock protein family A (Hsp70) member 5)
- KRTCAP2 (keratinocyte associated protein 2)
- MUC2 (mucin 2, oligomeric mucus/gel-forming)
- OSTC (oligosaccharyltransferase complex non-catalytic subunit)
- PPP1R14A (protein phosphatase 1 regulatory inhibitor subunit 14A)
- RPN1 (ribophorin I)
- RPN2 (ribophorin II)
- SEC63 (SEC63 protein translocation regulator)
- STT3A (STT3 oligosaccharyltransferase complex catalytic subunit A)

Gene set: Rough endoplasmic reticulum lumen
